# mitochondrial outer membrane

Organism: Nakaseomyces glabratus CBS 138
Source: Gene Ontology annotations
Aspect: cellular component
Evidence codes: IDA direct assay; IEA electronic annotation

The outer, i.e. cytoplasm-facing, lipid bilayer of the mitochondrial envelope.

Genes annotated directly (4):
- CAGL0C01793g: located in, IEA
- CAGL0I05720g: located in, IEA
- GEM1 (ERMES complex Ca(2+)-binding regulatory GTPase GEM1): located in, IDA PMID:36836353
- MDM34 (ERMES complex subunit MDM34): located in, IDA PMID:36836353

Identifier: GO:0005741
Synonyms: mitochondrion outer membrane; outer mitochondrial membrane; outer mitochondrion membrane
Parent terms: is a mitochondrial membrane; is a organelle outer membrane
Child terms with annotated genes: outer mitochondrial membrane protein complex (2)
